# Neural tube defect, folate-sensitive

Organism: Homo sapiens
Source: DisGeNET, curated associations
Class: Disease or Syndrome

Associated genes (4):
- MTHFD1 (methylenetetrahydrofolate dehydrogenase, cyclohydrolase and formyltetrahydrofolate synthetase 1): score 0.60; CTD, GENOMICS_ENGLAND, UNIPROT; 3 papers
- MTHFR (methylenetetrahydrofolate reductase): score 0.50; CTD; 0 papers
- MTR (5-methyltetrahydrofolate-homocysteine methyltransferase): score 0.50; CTD, GENOMICS_ENGLAND; 1 papers
- MTRR (5-methyltetrahydrofolate-homocysteine methyltransferase reductase): score 0.50; CTD, GENOMICS_ENGLAND; 1 papers

UMLS: C1866558
